# abetalipoproteinemia

Organism: Rattus norvegicus
Source: Rat Genome Database disease ontology annotations
Evidence codes: ISO sequence orthology

A hypolipoproteinemia that is characterized by an inability to fully absorb dietary fats, cholesterol and fat-soluble vitamins, has material basis in an autosomal recessive disorder of lipid metabolism that has material basis in mutation in the microsomal triglyceride transfer protein that catalyzes the transport of lipids and is required in the secretion of BETA-LIPOPROTEINS.

Genes annotated directly (1):
- Mttp (microsomal triglyceride transfer protein): ISO from CTD; ISO from OMIM; ISO from ClinVar PMID:10679949; 3 more

Further genes annotated to more specific terms (1):
Lipa

Identifier: DOID:1386
Synonyms: ABETALIPOPROTEINAEMIA; ABL; Bassen Kornzweig disease; Bassen Kornzweig Syndrome; betalipoprotein deficiency disease; betalipoprotein deficiency diseases
Parent terms: is a autosomal recessive disease; is a hypolipoproteinemia; is a hypobetalipoproteinemia; is a acanthocytosis
Child terms with annotated genes: Wolman Disease with Hypolipoproteinemia and Acanthocytosis (1); Abetalipoproteinemia Neuropathy (1)
